Organism: Homo sapiens
Source: Probes & Drugs

Targets (19):
- PIM3 (Pim-3 proto-oncogene, serine/threonine kinase): biochemical pActivity 7.0
- MYOC (myocilin): biochemical pActivity 4.47
- RIPK3 (receptor interacting serine/threonine kinase 3): biochemical pActivity 5.27
- PIM1 (Pim-1 proto-oncogene, serine/threonine kinase): biochemical pActivity 6.77
- CSNK2A1 (casein kinase 2 alpha 1): biochemical pActivity 6.55
- REP: biochemical pActivity 4.67
- SIRT2 (sirtuin 2): biochemical pActivity 4.81
- MAP3K20 (mitogen-activated protein kinase kinase kinase 20): biochemical pActivity 5.72
- SIRT3 (sirtuin 3): biochemical pActivity 4.6
- EGFR (epidermal growth factor receptor): biochemical pActivity 8.59
- PIM2 (Pim-2 proto-oncogene, serine/threonine kinase): inhibitor; biochemical pActivity 5.68
- RAF1 (Raf-1 proto-oncogene, serine/threonine kinase): inhibitor; biochemical pActivity 8.09
- SIRT1 (sirtuin 1): biochemical pActivity 4.38
- MAPK3 (mitogen-activated protein kinase 3): inhibitor
- BRAF (B-Raf proto-oncogene, serine/threonine kinase): biochemical pActivity 8.07
- NTRK1 (neurotrophic receptor tyrosine kinase 1): biochemical pActivity 5.33
- SIRT5 (sirtuin 5): biochemical pActivity 4.36
- ARAF (A-Raf proto-oncogene, serine/threonine kinase): biochemical pActivity 7.84
- DYRK4 (dual specificity tyrosine phosphorylation regulated kinase 4): biochemical pActivity 5.36

Compound: GW305074X
